acne
Homo sapiens, Alliance of Genome Resources disease annotations

A sebaceous gland disease characterized by areas of blackheads, whiteheads, pimples, greasy skin, and possibly scarring.

Identifier: DOID:6543
Synonyms: acne varioliformis; acne vulgaris; frontalis acne
Parent terms: is a Acneiform Eruptions; is a sebaceous gland disease
Child terms with annotated genes: PAPA syndrome (1)
Evidence codes: IAGP association of genotype and phenotype; IDA direct assay; IEP expression pattern

Associated genes (9):
- CAT (catalase): marker, IEP PMID:23174057; IEP PMID:16489259; IEP PMID:11349462
- IGF1 (insulin like growth factor 1): marker, IEP PMID:7608381 | implicated, IDA PMID:21054577
- IL17A (interleukin 17A): marker, IEP PMID:23924903
- IL4R (interleukin 4 receptor): implicated, IAGP PMID:22705603
- TLR2 (toll like receptor 2): marker, IEP PMID:18241264; IEP PMID:20726329 | implicated, IAGP PMID:20861605
- TLR4 (toll like receptor 4): implicated, IAGP PMID:22085193
- TNF (tumor necrosis factor): implicated, IAGP PMID:18615253
- TNFRSF1A (TNF receptor superfamily member 1A): implicated, IAGP PMID:20556591
- TNFRSF1B (TNF receptor superfamily member 1B): implicated, IAGP PMID:20861605

Shown not to apply (2):
- IGF1 : not marker, IEP PMID:9347796
- TLR4 : not implicated, IAGP PMID:17033191

Further genes annotated to more specific terms (1):
PSTPIP1
